PALB2 (partner and localizer of BRCA2)
Homo sapiens, TransmiR v3, ChIP-seq

Level 1: binding at a predicted promoter (1):
hsa-mir-5087

Level 2: binding at a promoter supported by high-throughput data (1):
hsa-mir-4485
